microRNA set: T cell cytokine production
Species: Homo sapiens
Database: miEAA, miRPathDB GO Biological process mature

microRNAs (7):
hsa-miR-595, hsa-miR-875-5p, hsa-miR-223-3p, hsa-miR-200c-3p, hsa-miR-26a-5p, hsa-miR-21-5p, hsa-miR-146a-5p
